Organism: Homo sapiens
Source: Enrichr library GO Biological Process 2026
Set type: genes annotated to a Gene Ontology biological process
Resource: http://www.geneontology.org/

Genes (11):
- PAX4 (paired box 4)
- BMP4 (bone morphogenetic protein 4)
- BMP5 (bone morphogenetic protein 5)
- DLL1 (delta like canonical Notch ligand 1)
- INSM1 (INSM transcriptional repressor 1)
- BMP6 (bone morphogenetic protein 6)
- PAX6 (paired box 6)
- PDX1 (pancreatic and duodenal homeobox 1)
- CDK6 (cyclin dependent kinase 6)
- CDH2 (cadherin 2)
- RFX6 (regulatory factor X6)

Gene list: Type B Pancreatic Cell Differentiation (GO:0003309)
